microRNA set: GO0005922 connexon complex
Species: Homo sapiens
Database: miEAA, miRWalk GO mature

microRNAs (12):
- hsa-miR-132-3p
- hsa-miR-23b-3p
- hsa-miR-346
- hsa-miR-342-3p
- hsa-miR-1-3p
- hsa-miR-149-5p
- hsa-miR-26b-5p
- hsa-miR-206
- hsa-miR-335-5p
- hsa-miR-7-5p
- hsa-miR-671-3p
- hsa-miR-193b-3p
